positive regulation of circulating fibrinogen levels
Homo sapiens, Gene Ontology annotations

Any process that increases the quantity of fibrinogen circulating in the bloodstream.

Identifier: GO:0061755
Parent terms: is a regulation of circulating fibrinogen levels
Aspect: biological process
Evidence codes: IMP mutant phenotype

Genes annotated directly (1):
- B4GALT1 (beta-1,4-galactosyltransferase 1): involved in, IMP PMID:34855475
